polycystic ovary syndrome
Rattus norvegicus, Alliance of Genome Resources disease annotations

An ovarian dysfunction that is characterized by hyperandrogenism, polycystic ovaries, hirsutism, oligomenorrhea or amenorrhea, anovulation and excessive body weight.

Identifier: DOID:11612
Synonyms: hyperandrogenemia; multicystic ovaries; PCO; PCO1; PCOS; PCOS1
Parent terms: is a ovarian dysfunction; is a syndrome; is a ovarian cyst
Evidence codes: IAGP association of genotype and phenotype; IDA direct assay; IEA electronic annotation; IEP expression pattern; IMP mutant phenotype

Associated genes (51):
- Adipoq (adiponectin, C1Q and collagen domain containing): marker via orthology, IEA based on ADIPOQ (Hsa)
- Adra1a (adrenoceptor alpha 1A): marker, IEP PMID:15795180
- Adra1b (adrenoceptor alpha 1B): marker, IEP PMID:15795180
- Adra1d (adrenoceptor alpha 1D): marker, IEP PMID:15795180
- Adrb2 (adrenoceptor beta 2): marker, IEP PMID:15795180
- Adrb3 (adrenoceptor beta 3): marker, IEP PMID:19158405
- Akr1c3 (aldo-keto reductase family 1, member C3): marker, IEP PMID:8402388
- Akt2 (AKT serine/threonine kinase 2): implicated via orthology, IEA based on Akt2 (Mmu)
- Amh (anti-Mullerian hormone): marker via orthology, IEA based on AMH (Hsa)
- Anxa1 (annexin A1): marker, IEP PMID:37673361
- Ar (androgen receptor): implicated via orthology, IEA based on AR (Hsa)
- Atp5f1b (ATP synthase F1 subunit beta): marker, IEP PMID:28397049
- Bcl2 (BCL2, apoptosis regulator): marker, IEP PMID:21062263
- Capn10 (calpain 10): implicated via orthology, IEA based on CAPN10 (Hsa)
- Ccnd1 (cyclin D1): implicated via orthology, IEA based on cyd-1 (Cel)
- Ccnd2 (cyclin D2): implicated via orthology, IEA based on cyd-1 (Cel)
- Ccnd3 (cyclin D3): implicated via orthology, IEA based on cyd-1 (Cel)
- Cd36 (CD36 molecule): implicated, IDA PMID:25702158
- Comt (catechol-O-methyltransferase): marker via orthology, IEA based on COMT (Hsa)
- Cyp17a1 (cytochrome P450, family 17, subfamily a, polypeptide 1): marker via orthology, IEA based on CYP17A1 (Hsa)
- Cyp19a1 (cytochrome P450, family 19, subfamily a, polypeptide 1): implicated via orthology, IEA based on CYP19A1 (Hsa) | implicated, IMP PMID:23183180 | marker, IEP PMID:23598873
- Cyp1a1 (cytochrome P450, family 1, subfamily a, polypeptide 1): implicated via orthology, IEA based on CYP1A1 (Hsa)
- Fst (follistatin): implicated via orthology, IEA based on FST (Hsa)
- Gip (gastric inhibitory polypeptide): marker via orthology, IEA based on GIP (Hsa)
- Gpx3 (glutathione peroxidase 3): marker, IEP PMID:35663203
- Hsd17b7 (hydroxysteroid (17-beta) dehydrogenase 7): marker, IEP PMID:25887459
- Hsd3b1 (hydroxy-delta-5-steroid dehydrogenase, 3 beta- and steroid delta-isomerase 1): marker, IEP PMID:19698287
- Hsd3b2 (hydroxy-delta-5-steroid dehydrogenase, 3 beta- and steroid delta-isomerase 2): marker via orthology, IEA based on HSD3B2 (Hsa)
- Hsd3b3 (hydroxy-delta-5-steroid dehydrogenase, 3 beta- and steroid delta-isomerase 3): marker via orthology, IEA based on HSD3B2 (Hsa)
- Hsd3b5 (hydroxy-delta-5-steroid dehydrogenase, 3 beta- and steroid delta-isomerase 5): marker via orthology, IEA based on HSD3B2 (Hsa)
- Hsd3b5-ps1 (hydroxy-delta-5-steroid dehydrogenase, 3 beta- and steroid delta-isomerase 5, pseudogene 1): marker via orthology, IEA based on HSD3B2 (Hsa)
- Igf1 (insulin-like growth factor 1): marker via orthology, IEA based on IGF1 (Hsa)
- Mmp2 (matrix metallopeptidase 2): marker, IEP PMID:21910062
- Ncoa2 (nuclear receptor coactivator 2): implicated, IDA PMID:29535146
- Ncoa4 (nuclear receptor coactivator 4): marker via orthology, IEA based on NCOA4 (Hsa)
- Ncor1 (nuclear receptor co-repressor 1): implicated, IAGP PMID:22349439 | marker, IEP PMID:22349439
- Ngf (nerve growth factor): implicated via orthology, IEA based on NGF (Hsa)
- Ngfr (nerve growth factor receptor): marker, IEP PMID:15795180
- Nr3c1 (nuclear receptor subfamily 3, group C, member 1): marker, IEP PMID:22176470
- Nr3c2 (nuclear receptor subfamily 3, group C, member 2): implicated, IMP PMID:31925474
- Pde4d (phosphodiesterase 4D): implicated, IDA PMID:37673361 | marker, IEP PMID:37673361
- Pecam1 (platelet and endothelial cell adhesion molecule 1): marker via orthology, IEA based on PECAM1 (Hsa)
- Pgr (progesterone receptor): marker, IEP PMID:19698287
- Rarres2 (retinoic acid receptor responder 2): marker, IEP PMID:24762064
- Serpine1 (serpin family E member 1): marker via orthology, IEA based on SERPINE1 (Hsa)
- Slpi (secretory leukocyte peptidase inhibitor): marker, IEP PMID:21910062
- Star (steroidogenic acute regulatory protein): marker, IEP PMID:19698287
- Th (tyrosine hydroxylase): marker, IEP PMID:15795180
- Tnfsf10 (TNF superfamily member 10): marker, IEP PMID:17641850
- Vdr (vitamin D receptor): implicated via orthology, IEA based on VDR (Hsa)
- Vegfa (vascular endothelial growth factor A): marker via orthology, IEA based on VEGFA (Hsa)
